Organism: Rattus norvegicus
Source: Alliance of Genome Resources disease annotations
Evidence codes: IEA electronic annotation

Associated genes (1):
- Gnaq (G protein subunit alpha q): implicated via orthology, IEA based on GNAQ (Hsa)

Disease: familial multiple nevi flammei
A capillary disease characterized by dark red to purple, nonelevated, sharply circumscribed patches which blanch on pressure with a glass, do not spontaneously regress, and have normal rates endothelial cell turnover.
Identifier: DOID:0111529
Synonyms: capillary malformations; CMAL; CMC; Congenital Capillary Malformations; congenital capillary malformations, 1; familial multiple port-wine stains
Parent terms: is a capillary disease; is a Port-Wine Stain; is a Vascular Malformations
